Organism: Caenorhabditis elegans
Source: Gene Ontology annotations
Aspect: cellular component
Evidence codes: IDA direct assay; IMP mutant phenotype

Genes annotated directly (6):
- eat-17 (Rab GTPase-activating protein eat-17): is active in, IDA (part of spinal cord) PMID:23100538; IMP (part of spinal cord) PMID:23100538
- pkc-1 (Protein kinase C;Protein kinase C-like 1B): is active in, IDA (part of spinal cord) PMID:17128266; IMP (part of spinal cord) PMID:17128266
- rab-10 (Ras-related protein Rab-10): is active in, IDA PMID:23100538; IMP PMID:23100538
- rab-5 (small monomeric GTPase): is active in, IDA (part of spinal cord) PMID:23100538; IMP (part of spinal cord) PMID:23100538
- tbc-2 (PH domain-containing protein): is active in, IDA (part of spinal cord) PMID:23100538; IMP (part of spinal cord) PMID:23100538
- tom-1 (Lethal giant larvae homologue 2 domain-containing protein;V-SNARE coiled-coil homology domain-containing protein): is active in, IDA PMID:17881523; IMP PMID:17881523

GO term: cholinergic synapse
A synapse that uses acetylcholine as a neurotransmitter.
Identifier: GO:0098981
Parent terms: is a synapse
